# RAB3C

Organism: Homo sapiens
Source: miEAA, NPInter mature

microRNAs (34):
hsa-miR-144-3p, hsa-miR-137-3p, hsa-miR-145-3p, hsa-miR-96-3p, hsa-miR-449c-3p, hsa-miR-219a-2-3p, hsa-miR-25-3p, hsa-miR-16-1-3p, hsa-miR-34a-3p, hsa-miR-32-3p, hsa-miR-328-3p, hsa-miR-92b-3p, hsa-miR-940, hsa-miR-34c-3p, hsa-miR-34b-3p, hsa-miR-196a-3p, hsa-miR-367-3p, hsa-miR-1258, hsa-miR-3152-3p, hsa-miR-182-3p, hsa-miR-607, hsa-miR-1827, hsa-miR-155-3p, hsa-miR-591, hsa-miR-449b-3p,
hsa-miR-22-3p, hsa-miR-92a-1-5p, hsa-miR-3162-5p, hsa-miR-449a, hsa-miR-196b-3p, hsa-miR-205-3p, hsa-miR-3147, hsa-miR-363-3p, hsa-miR-105-3p
